Organism: Homo sapiens
Source: DisGeNET, all sources
Class: Disease or Syndrome

Score 0.1 to 0.3 (33):
- ATP5F1A (ATP synthase F1 subunit alpha)
- CA5A (carbonic anhydrase 5A)
- TYMP (thymidine phosphorylase)
- FBP1 (fructose-bisphosphatase 1)
- MIPEP (mitochondrial intermediate peptidase)
- MT-ATP6 (mitochondrially encoded ATP synthase 6)
- MT-ND1 (mitochondrially encoded NADH dehydrogenase 1)
- MT-ND2 (mitochondrially encoded NADH dehydrogenase 2)
- MT-ND3 (mitochondrially encoded NADH dehydrogenase 3)
- MT-ND4 (mitochondrially encoded NADH dehydrogenase 4)
- MT-ND5 (mitochondrially encoded NADH dehydrogenase 5)
- MT-ND6 (mitochondrially encoded NADH dehydrogenase 6)
- MT-TK (mitochondrially encoded tRNA lysine)
- MT-TL1 (mitochondrially encoded tRNA leucine 1 (UUA/G))
- MT-TV (mitochondrially encoded tRNA valine)
- MT-TW (mitochondrially encoded tRNA tryptophan)
- PC (pyruvate carboxylase)
- PDHA1 (pyruvate dehydrogenase E1 subunit alpha 1)
- POLG (DNA polymerase gamma, catalytic subunit)
- PDHX (pyruvate dehydrogenase complex component X)
- SLC7A7 (solute carrier family 7 member 7)
- MRPL3 (mitochondrial ribosomal protein L3)
- FBXL4 (F-box and leucine rich repeat protein 4)
- RRM2B (ribonucleotide reductase regulatory TP53 inducible subunit M2B)
- PNPLA8 (patatin like domain 8, phospholipase A2)
- NDUFA13 (NADH:ubiquinone oxidoreductase subunit A13)
- TRMT10C (tRNA methyltransferase 10C, mitochondrial RNase P subunit)
- TMEM70 (transmembrane protein 70)
- TMEM126B (transmembrane protein 126B)
- COQ9 (coenzyme Q9)
- MICOS13 (mitochondrial contact site and cristae organizing system subunit 13)
- NAGS (N-acetylglutamate synthase)
- LIPT2 (lipoyl(octanoyl) transferase 2)

Disease: Hyper-beta-alaninemia
UMLS: C0268630
